GO term: regulation of multicellular organismal process
Species: Sus scrofa
Database: Gene Ontology annotations
Description: Any process that modulates the frequency, rate or extent of a multicellular organismal process, the processes pertinent to the function of a multicellular organism above the cellular level; includes the integrated processes of tissues and organs.
Identifier: GO:0051239
Parent terms: is a regulation of biological process
Regulates: regulates multicellular organismal process
Child terms with annotated genes: regulation of cytokine production (435); regulation of epithelial cell migration (39); regulation of very-low-density lipoprotein particle remodeling (4); regulation of lipoprotein particle clearance (9); regulation of somitogenesis (4); regulation of ossification (67); regulation of heat generation (4); regulation of tissue remodeling (29); regulation of plasma lipoprotein oxidation (2); regulation of leukotriene production involved in inflammatory response (1); regulation of multicellular organism growth (12); regulation of hair cycle (17); regulation of respiratory gaseous exchange (9); regulation of system process (249); regulation of organ growth (23); regulation of hair follicle maturation (6); regulation of behavior (34); regulation of coagulation (43); regulation of cell activation (315); positive regulation of multicellular organismal process (855); negative regulation of multicellular organismal process (531); regulation of respiratory burst involved in inflammatory response (2); regulation of ovulation (2); regulation of morphogenesis of a branching structure (26); regulation of mucus secretion (2); regulation of high-density lipoprotein particle assembly (2); regulation of chylomicron remodeling (2); regulation of cold-induced thermogenesis (91); regulation of amyloid-beta clearance (7); regulation of sperm capacitation (5); regulation of fear response (3); regulation of histamine secretion by mast cell (4); regulation of transcytosis (1); regulation of oogenesis (1); regulation of multicellular organismal development (675); regulation of stem cell population maintenance (15)
Aspect: biological process
Further genes annotated only to more specific terms: 1554
Evidence codes: IEA electronic annotation

Genes annotated directly: involved in, IEA (39):
- AHR (aryl hydrocarbon receptor)
- CCN4 (cellular communication network factor 4)
- CSK (C-terminal Src kinase)
- DICER1 (dicer 1, ribonuclease III)
- DLG5 (discs large MAGUK scaffold protein 5)
- DRD3 (dopamine receptor D3)
- DUSP10 (dual specificity phosphatase 10)
- FGF3 (fibroblast growth factor 3)
- HGF (hepatocyte growth factor)
- IL4 (interleukin 4)
- INSR (insulin receptor)
- ITGB3 (integrin subunit beta 3)
- JAG1 (jagged canonical Notch ligand 1)
- JPH4 (junctophilin 4)
- LRRK2 (leucine rich repeat kinase 2)
- MACF1 (microtubule actin crosslinking factor 1)
- MBD5 (methyl-CpG binding domain protein 5)
- MECP2 (methyl-CpG binding protein 2)
- MMP9 (matrix metallopeptidase 9)
- MPL (MPL proto-oncogene, thrombopoietin receptor)
- NKX3-1 (NK3 homeobox 1)
- NPTN (neuroplastin)
- PDGFB (platelet derived growth factor subunit B)
- PRL (prolactin)
- PTK2 (protein tyrosine kinase 2)
- PTK2B (protein tyrosine kinase 2 beta)
- REL (REL proto-oncogene, NF-kB subunit)
- RELA (RELA proto-oncogene, NF-kB subunit)
- ROBO1 (roundabout guidance receptor 1)
- ROBO2 (roundabout guidance receptor 2)
- SIRT1 (sirtuin 1)
- SIRT2 (sirtuin 2)
- SMAD2 (SMAD family member 2)
- SPHK1 (sphingosine kinase 1)
- TGFBR2 (transforming growth factor beta receptor 2)
- TNF (tumor necrosis factor)
- TNFRSF1A (TNF receptor superfamily member 1A)
- TOMM70 (translocase of outer mitochondrial membrane 70)
- ZNF683 (zinc finger protein 683)
